vascular endothelial growth factor signaling pathway
Rattus norvegicus, Rat Genome Database Pathway Ontology annotations

The VEGF family plays key roles in angiogenesis and lymphangiogenesis. Through their receptors, VEGFs can initiate a diverse and complex network of signaling cascades. Deregulation of VEGF-mediated pathways, mostly through upregulation of VEGF expression, has been implicated in a number of conditions, primarily cancer.

Identifier: PW:0000243
Parent terms: is a growth factor signaling pathway; part of cardiovascular system homeostasis pathway
Child terms with annotated genes: altered vascular endothelial growth factor signaling pathway (3)
Evidence codes: IDA direct assay; IEA electronic annotation; IMP mutant phenotype; ISO sequence orthology; ISS sequence or structural similarity; TAS traceable author statement

Genes annotated directly (23):
- Ccl2 (C-C motif chemokine ligand 2): IMP PMID:14693680
- Egln1 (egl-9 family hypoxia-inducible factor 1): ISS PMID:14597660
- Egln2 (egl-9 family hypoxia-inducible factor 2): TAS PMID:12876291; ISS PMID:14597660
- Egln3 (egl-9 family hypoxia-inducible factor 3): ISS PMID:14597660
- Flt1 (Fms related receptor tyrosine kinase 1): IMP PMID:15785231; ISO from PID; ISO PMID:16633338
- Flt4 (Fms related receptor tyrosine kinase 4): IMP PMID:11683876; ISO from PID
- Fyn (FYN proto-oncogene, Src family tyrosine kinase): ISO from PID; ISO PMID:17658244
- Hif1a (hypoxia inducible factor 1 subunit alpha): IMP PMID:18614764
- Kdr (kinase insert domain receptor): IMP PMID:15785231; IMP PMID:18221855; IMP PMID:18614764; 5 more
- Nck1 (NCK adaptor protein 1): ISO from PID; ISO PMID:17658244
- Nrp1 (neuropilin 1): ISO from PID; ISO PMID:16633338; ISS PMID:15563310
- Pgf (placental growth factor): TAS PMID:7706320; ISO PMID:16633338
- Plcg1 (phospholipase C, gamma 1): IEA from KEGG; ISO from PID; ISO PMID:17658244
- Prkca (protein kinase C, alpha): IEA from KEGG; ISO from PID; ISO PMID:17658244
- Prkcb (protein kinase C, beta): IEA from KEGG; ISO PMID:17658244
- Prkcd (protein kinase C, delta): IMP PMID:15541367; ISO from PID
- Prkcz (protein kinase C, zeta): ISO PMID:17658244
- Ptk2 (protein tyrosine kinase 2): IEA from KEGG; ISO PMID:17658244
- Sh2d2a (SH2 domain containing 2A): IEA from KEGG; ISO from PID; ISO PMID:17658244
- Vegfa (vascular endothelial growth factor A): IDA PMID:12181492; IDA PMID:16160062; IMP PMID:15785231; 4 more
- Vegfb (vascular endothelial growth factor B): ISO PMID:16633338; ISS PMID:15563310
- Vegfc (vascular endothelial growth factor C): IMP PMID:11683876; ISO from PID; ISO PMID:16633338
- Vegfd (vascular endothelial growth factor D): IMP PMID:11683876; ISO from PID; ISO PMID:16633338

Genes annotated directly: IEA from KEGG (53):
- Akt2 (AKT serine/threonine kinase 2)
- Akt3 (AKT serine/threonine kinase 3)
- Bad (BCL2-associated agonist of cell death)
- Casp9 (caspase 9)
- Chp1 (calcineurin-like EF-hand protein 1)
- Chp1l1 (calcineurin-like EF-hand protein 1 like 1)
- Chp2 (calcineurin-like EF hand protein 2)
- Hras (HRas proto-oncogene, GTPase)
- Hspb1 (heat shock protein family B (small) member 1)
- Kras (KRAS proto-oncogene, GTPase)
- LOC120102456 (calcineurin B homologous protein 1-like)
- Mapk12 (mitogen-activated protein kinase 12)
- Mapk13 (mitogen activated protein kinase 13)
- Mapkapk3 (MAPK activated protein kinase 3)
- Nfat5 (nuclear factor of activated T-cells 5)
- Nfatc2 (nuclear factor of activated T-cells 2)
- Nfatc3 (nuclear factor of activated T-cells 3)
- Nfatc4 (nuclear factor of activated T-cells 4)
- Nras (NRAS proto-oncogene, GTPase)
- Pik3cb (phosphatidylinositol-4,5-bisphosphate 3-kinase, catalytic subunit beta)
- Pik3cd (phosphatidylinositol-4,5-bisphosphate 3-kinase, catalytic subunit delta)
- Pik3r2 (phosphoinositide-3-kinase regulatory subunit 2)
- Pik3r3 (phosphoinositide-3-kinase regulatory subunit 3)
- Pik3r5 (phosphoinositide-3-kinase, regulatory subunit 5)
- Pla2g10 (phospholipase A2, group X)
- Pla2g12a (phospholipase A2, group XIIA)
- Pla2g12b (phospholipase A2, group XIIB)
- Pla2g1b (phospholipase A2 group IB)
- Pla2g2a (phospholipase A2 group IIA)
- Pla2g2c (phospholipase A2, group IIC)
- Pla2g2d (phospholipase A2, group IID)
- Pla2g2f (phospholipase A2, group IIF)
- Pla2g3 (phospholipase A2, group III)
- Pla2g4a (phospholipase A2 group 4A)
- Pla2g4b (phospholipase A2 group IVB)
- Pla2g4e (phospholipase A2, group IVE)
- Pla2g4f (phospholipase A2, group IVF)
- Pla2g5 (phospholipase A2, group V)
- Pla2g6 (phospholipase A2 group VI)
- Plcg2 (phospholipase C, gamma 2)
- Ppp3ca (protein phosphatase 3 catalytic subunit alpha)
- Ppp3cb (protein phosphatase 3 catalytic subunit beta)
- Ppp3cc (protein phosphatase 3 catalytic subunit gamma)
- Ppp3r1 (protein phosphatase 3, regulatory subunit B, alpha)
- Ppp3r2 (protein phosphatase 3, regulatory subunit B, beta)
- Prkcg (protein kinase C, gamma)
- Ptgs2 (prostaglandin-endoperoxide synthase 2)
- Rac1 (Rac family small GTPase 1)
- Rac2 (Rac family small GTPase 2)
- RGD1560225 (similar to nuclear factor of activated T-cells, cytoplasmic, calcineurin-dependent 1)
- Shc2 (SHC adaptor protein 2)
- Sphk1 (sphingosine kinase 1)
- Sphk2 (sphingosine kinase 2)

Genes annotated directly: IEA from KEGG; ISO from PID (15):
Mapk14 Pik3r1 Mapkapk2 Map2k2 Nos3 Raf1 Map2k1 Mapk11 Mapk1 Src Mapk3 Pik3ca Cdc42 Akt1 Pxn

Genes annotated directly: ISO from PID (46):
Arf1, Fes, Cbl, Akap1, Ctnna1, Calm2, Calm1, Myof, Iqgap1, Ctnnb1, Vcl, Camkk2, Ptpn6, Calm3, Itgb3, Fbxw11, Pdpk1, Rock1, Prkaa2, Grb10, Prkaca, Rhoa, Dnm2, Map2k6, Prkaa1,
Pak2, Cav1, Prkab1, Vtn, Grb2, Hgs, Shb, Itgav, Map2k3, Prkag1, Cdh5, Gab1, Ptpn11, Nedd4, Braf, Nrp2, Hsp90aa1, Ptk2b, Nck2, Hsp90ab1, Ptprj
